# PMC8519939-41525 2021 248 MOESM5 ESM.xlsx-LEF1 UP V1 DN-Ensemble Gene ID

Organism: Homo sapiens
Source: Enrichr library Rummagene signatures
Set type: gene sets mined from supplementary tables of open-access papers
Resource: https://rummagene.com/

Labelled up (191):
ACSF2 ACSL5 AGR2 AKR1C1 AKR1C2 AKR1C3 AKR1C4 ALCAM ALDH5A1 ANK3 ANKFY1 AP1M2 ARB2A ATP1B1 ATP2A1 ATP8A1 BDH2 BDKRB2 CAT CCL20 CCN2 CDH17 CDK3 CDX2 CFTR
CLEC2D CNN3 COCH CPE CPOX CRYBG1 CTSH CXCL1 CXCL2 CXCL3 CXCL5 CXCL6 CYP1B1 CYP26B1 CYP2J2 DAPK1 DECR1 DISC1 DIXDC1 DMXL2 DPP4 DPYSL3 DYNC2LI1 EFHD1 EFNB2
EHF EHMT2 ELF3 ELL3 ENC1 ENTPD3 ERN2 FBXL15 FGFBP1 FOXA1 FPGT GALC GALNT12 GAREM1 GATA6 GDE1 GDPD3 GRB14 GSPT2 GSTM3 HAUS4 HCFC1R1 HERC6 HNF1B HOXB13
ID1 ID3 IL17RB IL18 IL20RA IL33 KCNQ1 KCNV1 KDM5D KIAA0319L KIT KRT20 LGR5 LIMCH1 MANBA MANEA MANSC1 MARCHF2 MDFIC MEF2C MFGE8 MLLT3 MOCOS MRNIP MTARC1
MVP MXD3 MYRIP NLRP2 NLRP7 NME3 NSUN6 NUDT18 NUDT6 OAS1 OAS3 OLR1 OPN3 OSGEPL1 PAK1 PAPSS2 PCP4 PDGFC PDGFRL PDZK1IP1 PF4 PF4V1 PIAS3 PITX2 PLAC8
PLLP PLOD2 PLSCR4 PROS1 PRR15L PRSS1 PRSS2 PRSS3 PRSS3P2 PRSS8 PTPN13 RAB25 RAB26 RAB27B RABL6 RAC2 RBM47 RBP4 RETREG1 RHOBTB2 RIGI RNF144A RRAGB S100A14 SACK1E
SCG5 SEC31B SELENBP1 SELENOP SEMA3F SH3BGRL SH3GL2 SLC1A1 SLC24A1 SLC44A4 SLC67A1 SLC6A20 SMAD4 SMPDL3A SORL1 STAT4 SULT1C2 TCEAL1 TEX14 TFF1 TLR3 TM4SF1 TMED3 TMEM135 TMEM144
TMEM14A TMEM53 TMPRSS3 TNFSF15 TNNC1 TNS3 TPM1 TRAF3IP2 TRPM4 TSPAN1 TSPAN8 USP18 USP41P VILL XK ZNF711

Study: PMC8519939
